Organism: Homo sapiens
Source: ChEA3 tissue library, upper GI
Content: genes co-expressed with the factor in samples of this tissue

Co-expressed genes (300):
C16orf86, CFAP144P1, RPS20P24, PPIAL4A, RP11-404O13.4, AC012671.2, POTEB3, RP11-420H19.3, RP11-241F15.10, RP3-347M6.1, PLCH1, RP11-306I1.1, FAM153A, TMEM161A, BTG3P1, LRRC37A7P, CRYBB3, FCRL1, SPMIP4, WSB1, C19orf25, CCDC200, RPS4XP23, RPS10P20, CERT1,
PRSS54, BCORL1, FAM238B, AC018892.9, BTN2A3P, ZSCAN18, ATP6AP1, RPL18AP3, FAM120B, AP000275.65, RP3-455J7.3, AC010677.5, CACNA2D3, TNFRSF25, ARHGAP30, KIAA0319L, MOG, MNX1, WAC, C11orf98, PCDHGB9P, FNIP2, TSEN15P1, TECPR2, BMP8A,
ACSL1, RPL21P38, TMEM39B, TMEM89, RP11-366M4.15, WNT5B, NUDT16, SLC38A8, EID2, HELT, BP-2168N6.3, UNC5C, TMIGD1, HINT1P1, RP11-603J24.7, POLR3G, TTR, UCN3, ADM2, TMED8, CLUHP4, RPL21P66, RPS20P5, RPL23AP89, RP11-170N16.1,
RPL12P25, FBXO42, JTBP1, SLC35H1, MCPH1, RP11-211A18.1, AC006548.19, BTG2, RP11-1070A24.1, SIGLEC15, TIMM8AP1, IVD, GLUD1P2, ARHGEF39, ANKMY1, IKZF4, HERPUD2, AC019129.1, PRAMEF14, TNNT3, FGFR3, CTA-242H14.1, DEPP1, ZDHHC1, FAM185BP,
CACFD1, CCL19, MTDH, ANAPC4, NUP58, C12orf42, APRT, ZXDC, SLC35E2B, AC018463.5, FAM106A, ILDR1, LY6G5C, RPS23P10, RYK, PFN1P8, CHLSN, ZNF432, MKKS, TRPV4, EGF, NAGK, MYO19, POLE4, NKX2-2,
POTEH, ATOSB, SOX12, CTD-2267D19.4, NCOA6, IGFBPL1, ELF2, DHRS2, ADAMTSL2, TOGARAM1, RP11-69M1.4, DNAJC25-GNG10, ABCC11, BTBD17, RTCA, FAM220A, CTD-2547L16.3, AP000705.8, AC011380.8, ZPLD1, ACTR6, ERMARD, RPS20P14, GEMIN8, FRG1DP,
ZCRB1, DSCR8, HDAC10, ZNF815P, HEPACAM2, C1orf105, AL136097.1, DALRD3, NKAIN3, HAUS7, CHKB, BDH1, MARCHF9, RFX6, INSM1, SLC35F3, AC107081.1, FRG1EP, GPR160, BTNL2, RP11-1070B7.3, HACL2, HNRNPA1P76, ECPAS, SLC25A16,
SHCBP1L, RNMT, RNF121, ZCCHC2, RP11-371A22.1, DSTYK, LRRC37A9P, NEUROD1, PTPRK, FOXH1, TBL1X, RFX1, GAPT, UBE2Q2P2, RANBP3, NELFB, GEMIN7, CD46, C12orf75, NPHP4, ZMYND10, TBR1, MORF4L1P1, RP1L1, RP11-401E5.2,
CATSPER2P1, RCE1, ZNF841, GET4, MAP3K4, FKBP1B, PRPF38B, CMAS, SUPV3L1, CTB-159G17.4, CYP2W1, AC105402.3, RP11-687F6.4, HINFP, N4BP3, CAPN12, CYP11A1, SYK, DGCR6, ADAMTSL5, GHRL, JRKL, NAA80, MTCO3P21, RNF8,
RP11-360D2.2, SYCP1, TSC22D2, TMCC1, HDAC5, ZNF425, MFSD6L, MTND1P22, MROH8, SLC36A2, TMEM38A, PPP4R4, PRKCG, RINT1, CCDC57, RPL34P33, ZNF440, SRSF10, RPL7AP60, DRC10, ZNF224, CSNK2B, ZFAND2B, PMS2, ZNF780B,
RP4-612C19.1, RP11-438J1.1, STK32A, TOP6BL, JADE1, POFUT4, PROCA1, NDE1P2, SNX9, EGFL8, PPP1R16A, TXNP3, STX10, NPAS4, RP11-481K16.2, RP11-114G11.3, ARL3, HID1, TOMM20L, RP11-190G13.4, MRS2, KHDC1L, RIMKLA, TP73, PSTPIP1,
GLMN, YTHDF2, EXOSC9, RP4-700A9.1, IRGM, SHTN1, ENAM, FDX1, PPP1R14B, ELF5, C10orf143, GRM4, TSPYL3, PGBD5, CYB5D2, OCIAD2, WNK4, HYAL4, ISL1, AP000619.5, RBM47, ZNF850, CLEC3A, TIGD6, PPP1R1A

Transcription factor: TCF24 (transcription factor 24)
